# Eosinophil, Lung

Organism: Homo sapiens
Source: CellMarker 2.0
Tissue: Lung
Condition: normal

Marker genes (4):
- CCL13 (C-C motif chemokine ligand 13): experiment (PMID 33122447)
- CCL5 (C-C motif chemokine ligand 5): experiment (PMID 33122447)
- CCL11 (C-C motif chemokine ligand 11): experiment (PMID 33122447)
- RNASE3 (ribonuclease A family member 3): reported as ECP; experiment (PMID 9510666)

Cell Ontology: CL:0000771
Papers: Markers of airway inflammation in preschool wheezers. Monaldi archives for chest disease = Archivio Monaldi per le malattie del torace 1998 (PMID 9510666) | Eosinophilic inflammation in COPD: from an inflammatory marker to a treatable trait. Thorax 2020 (PMID 33122447)
